Heart Valve Diseases
Homo sapiens, Harmonizome dataset HuGE Navigator Gene-Phenotype Associations

Set type: phenotype
Association: gene-phenotype associations by automated GWAS curation
Measurement: genetic association by text-mining

Genes (27):
ACE, APOE, CALU, CDKN2A, CDKN2B, CYP2C9, CYP3A4, CYP4F2, GATA5, GGCX, IL10, IL1RN, IL6, KCNE1, KL, LPA, MMP1, MMP2, MMP9, NKX2-5, NOS3, NOTCH1, TGFB1, TLR4, TNF,
VEGFA, VKORC1
